Organism: Mus musculus
Source: Alliance of Genome Resources curated wild-type expression
Aspect: anatomical structure
Further genes annotated only to more specific terms: 389

Genes expressed here (16):
- Cdh11 (cadherin 11): (TS20, RNA in situ) PMID:22102170
- Col1a1 (collagen, type I, alpha 1): (TS25, RNA in situ) PMID:20515681
- Col2a1 (collagen, type II, alpha 1): (TS24, RNA in situ) PMID:18680740
- Efemp1 (epidermal growth factor-containing fibulin-like extracellular matrix protein 1): (TS22, RNA in situ) PMID:12915309
- Foxc1 (forkhead box C1): (TS23, RNA in situ) PMID:14512019
- Foxp1 (forkhead box P1): (TS21, immunohistochemistry) PMID:26969076; (TS22, RNA in situ) PMID:26969076; 2 more
- Foxp2 (forkhead box P2): (TS20, immunohistochemistry) PMID:26969076; (TS21, immunohistochemistry) PMID:26969076
- Gata6 (GATA binding protein 6): (TS20, RNA in situ) PMID:18191120
- Grb10 (growth factor receptor bound protein 10): (TS22, knock-in reporter) PMID:12829789
- Ibsp (integrin binding sialoprotein): (TS28, RNA in situ) PMID:21741611
- Lmo4 (LIM domain only 4): (TS26, knock-in reporter) PMID:14966286
- Runx2 (runt related transcription factor 2): (TS26, immunohistochemistry) PMID:23888050; (TS21, immunohistochemistry) PMID:26969076; 4 more
- Sox11 (SRY (sex determining region Y)-box 11): (TS26, immunohistochemistry) PMID:23888050; (TS24, immunohistochemistry) PMID:23888050
- Sp7 (Sp7 transcription factor 7): (TS26, immunohistochemistry) PMID:23888050; (TS21, RNA in situ) PMID:26969076; 3 more
- Spp1 (secreted phosphoprotein 1): (TS25, RNA in situ) PMID:20515681
- Tgfbi (transforming growth factor, beta induced): (TS20, RNA in situ) PMID:10913330

Structure: chondrocranium bone
Identifier: EMAPA:35238
Parent terms: is a head bone; part of chondrocranium
Child terms with annotated genes: sphenoid bone (32); basioccipital bone (262); basisphenoid bone (271); exoccipital bone (168); zygomatic bone (1)
